Compound: PD217911
Species: Homo sapiens
Database: Probes & Drugs

Targets (9):
- FTL (ferritin light chain): biochemical pActivity 4.3
- GAA (alpha glucosidase): biochemical pActivity 4.4
- MAPT (microtubule associated protein tau): biochemical pActivity 4.45
- PPO1: biochemical pActivity 4.16
- PPO2: biochemical pActivity 4.16
- PPO3: biochemical pActivity 4.16
- PPO4: biochemical pActivity 4.16
- SLC5A1 (solute carrier family 5 member 1): cellular pActivity 5.1
- SLC5A2 (solute carrier family 5 member 2): cellular pActivity 4.83
